Organism: Mus musculus
Source: CellMarker 2.0
Tissue: Blood vessel
Condition: normal

Marker genes (2):
- Cd74 (CD74 antigen (invariant polypeptide of major histocompatibility complex, class II antigen-associated)): experiment (PMID 32589721)
- Il1b (interleukin 1 beta): experiment (PMID 32589721)

Cell type: Inflammatory macrophage, Blood vessel
Cell Ontology: CL:0000863
Papers: Single-cell RNA sequencing reveals cell type- and artery type-specific vascular remodelling in male spontaneously hypertensive rats. Cardiovascular research 2020 (PMID 32589721)
